Organism: Homo sapiens
Source: miEAA, miRBase Chromosomes precursor

microRNAs (4):
- hsa-mir-12120
- hsa-mir-3690-2
- hsa-mir-6089-2
- hsa-mir-9985

microRNA set: Chromosome Y
